# SB590885

Organism: Homo sapiens
Source: Harmonizome dataset LINCS KinomeScan Kinase Inhibitor Targets
Set type: small molecule
Association: kinase-small molecule associations by percent inhibition of kinase by small molecule
Measurement: chemical bioactivity

Genes (7):
- ERBB3 (erb-b2 receptor tyrosine kinase 3)
- CIT (citron rho-interacting serine/threonine kinase)
- SLK (STE20 like kinase)
- CSNK1D (casein kinase 1 delta)
- RIOK2 (RIO kinase 2)
- MINK1 (misshapen like kinase 1)
- COQ8A (coenzyme Q8A)
